# PMC2860693__F8

Organism: Homo sapiens
Source: Harmonizome dataset PFOCR Pathway Figure Associations 2023
Set type: pathway

Simplified model of the signaling pathways regulating radiation-induced bystander effects (Pathway Figure Optical Character Recognition, )

Genes (11):
- LEF1 (lymphoid enhancer binding factor 1)
- STAT3 (signal transducer and activator of transcription 3)
- TNF (tumor necrosis factor)
- IGF1R (insulin like growth factor 1 receptor)
- IL33 (interleukin 33)
- ATM (ATM serine/threonine kinase)
- IGF1 (insulin like growth factor 1)
- IL6 (interleukin 6)
- JAK2 (Janus kinase 2)
- IGFBP3 (insulin like growth factor binding protein 3)
- CAT (catalase)

Study: PMC2860693
Link: https://pfocr.wikipathways.org/figures/PMC2860693__F8.html
